PMC9707336-Table 3.xlsx-Test Vs Control hyper-up-Methylation
Homo sapiens, Enrichr library Rummagene signatures

Study: PMC9707336
Set type: gene sets mined from supplementary tables of open-access papers
Resource: https://rummagene.com/

Labelled up (542):
ABCB7, ABCC6, ABCG2, ACIN1, ACOT9, ACSL1, ACSL4, ACSL6, ACTG2, ADAM28, AGBL1, AHNAK, AK2, AK4, AK4P3, AKT1S1, AKT2, ALDH1A2, ALDH3A2, ALDH3B2, ALKBH7, AMT, ANKRD28, ANP32E, ANTKMT,
AOC3, AP2A2, APC, APLP2, APOC1, APOL1, APOL2, ARFIP2, ARHGAP4, ARHGEF2, ARID1A, ARMC10, ARMC8, ARMCX3, ARSA, ASAH1, ASB6, ATG12, ATP5PF, ATP6V0A1, ATP6V0E1, AURKAIP1, BACE1, BANF2, BANP,
BAX, BBS1, BIRC5, BMF, BRAF, BUB3, CACNA1D, CACNG7, CALCOCO2, CALM2, CALML4, CANX, CASP1, CASP8, CAST, CBR1, CBX7, CCDC107, CCDC180, CCDC184, CCDC82, CCND3, CCNL2, CCPG1, CD93,
CDC42EP3, CDC6, CELF1, CEPT1, CHEK1, CHL1, CLEC12A, CNBP, CNOT11, CNR1, CNTN3, COA6, COPS4, CPA4, CPT1A, CPVL, CPZ, CRAT, CREB3L2, CREBL2, CRIPT, CSF2RB, CSNK1D, CST8, CTAGE1,
CTAGE15, CTAGE4, CTAGE6, CTAGE8, CTAGE9, CTCF, CTNND1, CTSS, CTU1, CYB5R3, CYFIP1, DACT2, DCAF6, DCTN1, DDB2, DDX17, DEFB118, DHRS7, DIAPH1, DNAH2, DNAJA1, DNAJC13, DNAJC14, DNHD1, DNM1L,
DOCK4, DOHH, DOK3, DPYSL3, DSE, DUSP3, DVL2, DYRK1A, EFTUD2, EHBP1L1, EIF3C, EIF3CL, EIF4EBP2, EIF4ENIF1, ELL2, ELN, ELOF1, EMC1, EMILIN2, ENDOG, ENTPD6, ENTREP2, EPB41L2, EPB41L3, EPHX1,
ERCC1, ERMARD, EXOSC4, FBN2, FCGR1A, FCGR1BP, FCHO1, FCN1, FCN2, FCRL3, FCRL5, FIBCD1, FNBP1L, FYTTD1, GABARAP, GALNT1, GALNT6, GAREM2, GAS2L1, GDPD5, GFI1, GGA3, GGT1, GGT2P, GGT3P,
GGTLC1, GGTLC2, GGTLC3, GIGYF2, GJC1, GLUD1, GLUD2, GNAL, GNAS, GNG2, GNG4, GOLIM4, GPAT3, H2AC4, H2AC8, H4C1, H4C11, H4C12, H4C13, H4C14, H4C15, H4C16, H4C2, H4C3, H4C4,
H4C5, H4C6, H4C8, H4C9, HBA1, HBA2, HBS1L, HCLS1, HLTF, HM13, HNRNPA2B1, HNRNPC, HNRNPCL1, HNRNPCL2, HNRNPCL4, HNRNPF, HNRNPUL1, HRH2, HVCN1, HYAL1, IDS, IFNGR2, IFT122, IL15RA, IL18BP,
INTS3, ITGAD, JAM2, JAML, KBTBD11, KCNH3, KDM2B, KHK, KIAA1191, KIF3A, KIF9, KIRREL2, KLC1, KLHDC4, KLHL18, KPNB1, KREMEN2, KYNU, LAGE3, LAMTOR4, LARGE2, LARP7, LASP1, LCMT2, LIG1,
LLPH, LOXL1, LRRC25, LRRFIP2, LRWD1, LSP1, LTBP3, LUC7L, LY9, MACF1, MAD2L1BP, MAFG, MAGT1, MAP2K3, MAPK14, MAPK8IP3, MARCHF1, MARCHF5, MARK2, MATR3, MCTP1, MDM2, MEF2C, MEFV, METTL21A,
MGME1, MIA2, MICOS10, MICU1, MMP25, MOB3C, MOBP, MOG, MOK, MRAS, MRPL10, MRTFA, MSH6, MSS51, MTAP, MTARC1, MTFR1L, MTG1, MTUS1, MYCBP2, MYD88, MYL11, MYL3, NAA11, NAA30,
NCCRP1, NCOA7, NDUFC2, NDUFC2-KCTD14, NFIX, NFKBIB, NGDN, NIBAN3, NLRP1, NOS1, NPEPPS, NR3C1, NR4A2, NRIP1, NSD1, NSMF, NUDT3, NUDT9, NUP155, NUP62, NXPE3, OBI1, ODF2, OGDH, OGG1,
OLFM1, OR52K1, OR52K2, OR6B1, OS9, OTUD6B, P2RY13, P4HA1, PABIR2, PABPC4, PACSIN2, PAF1, PAPLN, PARP9, PASK, PAX3, PAX5, PCYT1A, PDRG1, PDYN, PEAK1, PFKP, PFN2, PGAP6, PHRF1,
PIP4K2C, PLCXD3, POC1B, POGZ, PPIE, PPM1A, PPP3CA, PPP4R2, PPT2, PRELID1, PRKAR1B, PRMT5, PSAP, PSMC2, PSMC3IP, PSMD2, PTGR2, PTK7, PTPRS, RAB3D, RAB44, RAB5B, RABGAP1L, RAI14, RALGAPA2,
RALGPS1, RASIP1, RBM14, RBM14-RBM4, RBM17, RBM28, RCN1, RCOR3, RCSD1, RDM1, REEP4, RFPL1, RFPL2, RFPL3, RFPL4A, RFPL4AL1, RGS3, RHNO1, RHOB, RHOC, RIC1, RIN3, RNASET2, RNF122, RNF13,
RNF14, RNF145, RNF166, ROBO2, RPS5, RPS6KA2, RSU1, RTF2, RTN3, S100A8, SALL2, SALL4, SAMSN1, SAT2, SCAF4, SCARF1, SCNM1, SDCBP, SERBP1, SERPINA1, SERPINB6, SERPINB7, SHOC2, SHOX2, SHTN1,
SIN3B, SIPA1, SIRAL1, SLC18A1, SLC23A1, SLC24A4, SLC25A36, SLC25A42, SLC27A1, SLC30A3, SLC36A1, SLC44A3, SLC4A2, SLC4A4, SLC6A11, SLC8A1, SLCO3A1, SLK, SMG1, SMIM7, SMYD3, SOD2, SPATA13, SPATA6L, SPPL2B,
SRF, SRP72, SRPRB, SRSF11, STARD7, STAT5A, STK24, STK35, STK38, STRADA, STUB1, STXBP6, SVIL, SYCP2L, SYK, TALDO1, TBC1D9, TBCC, TCAIM, TCEAL7, TCF7L2, TGFBR3, THADA, THEMIS2, THOC7,
TIPARP, TLK2, TLR2, TMEM45A, TMEM53, TNFAIP2, TNFRSF10A, TNFRSF10B, TNFRSF10C, TNFRSF10D, TNFRSF11A, TNIP1, TNIP2, TPD52L1, TPM3, TPM4, TPPP, TRA2B, TRIM15, TRIM50, TRIM58, TRIT1, TSSC4, TTC27, TUBB4A,
TUBGCP2, TUT4, TXN2, TXNL4A, UBA3, UBAP2L, UBE2D2, UBE2D3, UBE3A, UBP1, UBXN11, ULK2, USP11, USP5, VCAN, VKORC1, VMA12, VMP1, VOPP1, VWA5A, WDR19, WDR88, YBX1, YBX3, YWHAZ,
ZBED3, ZBTB7B, ZC3H18, ZDHHC9, ZEB2, ZMYM2, ZNF124, ZNF136, ZNF292, ZNF467, ZNF579, ZNF670, ZNF672, ZNF706, ZNRF1, ZRANB1, ZXDC
